Organism: Homo sapiens
Source: ChEA3 tissue library, liver
Content: genes co-expressed with the factor in samples of this tissue

Co-expressed genes (300):
HOXC5, HOXC9, HOXC10, HOXC11, SIX2, HOXC8, RIMS4, NUP188, MYO10, HOXC13, SHISAL1, CHD3, GPR156, CHRNA9, NCOR2, HCN2, FOXL2, ADCY3, MPP2, PRPF8, POLR2A, DMRTA2, HOXC4, PRRC2B, GRIN2D,
SLC7A5, CDK5R2, CDKN2A, RP11-546B8.6, GBX2, FOXM1, RAD21, BASP1, CHRM4, TCOF1, JPH3, STXBP1, PDGFRB, IGFL1P1, TLX3, CAD, CIZ1, CBX2, YBX1, TULP3, LMO1, MAML1, HUWE1, SH3GL2, PLCD3,
L1CAM, ANKRD13B, TKT, MGAT5B, KRT81, MYPN, RABL6, NONO, KIAA1549, ELF4, LRFN4, FOXE1, AE000658.25, AVPR2, LHX5, DLX3, DLX4, PSMC3IP, LDHB, SNRNP200, CDC6, CALHM3, PRRC2A, NMNAT2, GABRQ,
NCAPD2, KCNJ12, FBXL16, CHAF1A, CCT5, PHF19, ABL1, TRIP13, DROSHA, PHF21B, WBP11, AK4P3, RP11-428O23.1, RRP1B, TEX36, ARHGAP39, LLNLR-271C9.1, RP1-290F12.3, PITX1, CDR2L, IGF1R, NPY4R2, TMEM250, SLC38A1, KRT9,
SMC1A, DDX23, LY6K, GTF2IRD1, HR, PRKDC, DPY19L2P5, UHRF1, MYO1E, DNMT1, SPINK6, SF3A1, GCN1, MCIDAS, CDC25B, SH3PXD2B, LRP8, ASF1B, SMIM45, A4GALT, CITED1, CHAF1B, PFKM, KPNB1, RP11-350O14.18,
ZMYND19, NPY4R, N4BP3, FOXL2NB, BEGAIN, HNRNPAB, DYNC1H1, RTL6, TANC2, MCM6, PKM, PRSS21, AC024162.2, SLC6A7, NSUN2, MNX1, CAMSAP1, SLC6A6, SET, RPL8, PKN3, MCM2, TSSK5P, RP11-810P12.1, GPR173,
FIBCD1, RP11-666O2.4, RCC2, AKR1B1, NACC1, NELFB, RHOV, BRPF1, TRABD2A, ADARB1, PLP2, C5orf34, CDK16, LARP1, EIF1P4, BCAR3, YBX3, GTF3C4, PODXL2, GPRIN1, GEMIN4, RIBC2, FGD1, BAZ2A, ITPR1,
PTBP1, PDXK, PWP2, PFAS, RAD51L3-RFFL, PLCB3, QSOX2, DCAF13P2, DHX40, CCDC77, RARG, AMTN, KIAA0319, STIP1, RFWD3, PAX4, PPP1R26, DLX1, CCDC166, CLSPN, NUP210, NCAPG2, TIMP4, FLNA, CRYBA2,
GJC1, IRX3, COL6A4P1, BSG, SHOX2, FOXK1, TSR1, TINCR, NBL1, HCFC1, PXN, INCENP, FAM81A, KIF18B, EFTUD2, HOXB13, EXOSC2, HMGXB3, FOXO6, SIM2, SEC16A, IRX5, E2F7, SPATS2, PITPNM1,
CDKN2B, MEIS3, CYCSP6, ANKLE2, MRC2, IRAK1, LMNB2, OXCT1, ANKRD63, SENP3, COLGALT1, MYBL2, MCM3, PGAM5, NDOR1, GATA2, LAS1L, SETD1B, DBF4B, PLEC, NETO2, RACGAP1, NOP2, HDAC1, FTSJ1,
IMPDH1, CACNB1, ICE1, FNDC10, RP11-31H15.2, ANKRD52, DHX37, SERTAD4, TOR4A, RRM1, PPM1G, MMP17, TRIM36, KMT5AP1, STRIP2, CELSR3, SLC12A3, MTCL2, CDK2, CTD-2571E19.3, EEF1A2, USP5, YEATS2, EIF5A, RP11-434D2.9,
AP000705.6, RNF145, NLGN3, PIK3C2B, RNF212, KIRREL1, ALPG, RSPH4A, RAB35, FBN2, TEAD4, SPINDOC, NOTCH2, ULK1, ABCB9, ALPP, COX4I1P2, UGT1A7, SPDL1, RP1-85D24.1, EIF4G2, HOMER3, CEP55, GTSE1, E2F3

Transcription factor: HOXC6 (homeobox C6)
